Organism: Homo sapiens
Source: Enrichr library GO Biological Process 2026
Set type: genes annotated to a Gene Ontology biological process
Resource: http://www.geneontology.org/

Genes (9):
- APP (amyloid beta precursor protein)
- CHRNA7 (cholinergic receptor nicotinic alpha 7 subunit)
- HTR2C (5-hydroxytryptamine receptor 2C)
- MAPK8IP2 (mitogen-activated protein kinase 8 interacting protein 2)
- NOS3 (nitric oxide synthase 3)
- ROCK2 (Rho associated coiled-coil containing protein kinase 2)
- SLC8A2 (solute carrier family 8 member A2)
- SLC8A3 (solute carrier family 8 member A3)
- TMEM108 (transmembrane protein 108)

Set: Regulation of Nervous System Process (GO:0031644)
